SOCS3
Homo sapiens, Harmonizome dataset Pathway Commons Protein-Protein Interactions

suppressor of cytokine signaling 3. This gene encodes a member of the STAT-induced STAT inhibitor (SSI), also known as suppressor of cytokine signaling (SOCS), family. SSI family members are cytokine-inducible negative regulators of cytokine signaling. The expression of this gene is induced by various cytokines, including IL6, IL10, and interferon (IFN)-gamma. The protein encoded by this gene can bind to JAK2 kinase, and inhibit the activity of JAK2 kinase. Studies of the mouse counterpart of this gene suggested the roles of this gene in the negative regulation of fetal liver hematopoiesis, and placental development. [provided by RefSeq, Jul 2008] (NCBI Entrez Gene Database, 9021)

Link: http://www.ncbi.nlm.nih.gov/gene/9021
Set type: interacting protein
Association: protein-protein associations from low-throughput or high-throughput protein-protein interaction data
Measurement: association by data aggregation

Genes (110):
PKM, GFRA1, REL, UBC, NONO, IFNA16, KIT, ACADVL, EGFR, NRAS, IFNAR1, JAK2, ELAVL1, IFNB1, CSNK1E, RNF31, IFNA2, MAP3K5, LEP, PTK6, IFNA21, FGFR3, PTPN6, SOCS2, INSR,
IFNGR1, DAB1, HRAS, RNF7, JAK1, STAT1, IL6ST, IL2RG, STAT2, NME4, IFNA10, SIGLEC7, IFNA17, TXNDC11, IRS2, CXCR4, BIK, TFDP1, JAK3, MAPK8IP1, IFNA1, GHR, RBMX, PIN1, MAP3K7,
IL2, ABL1, IL12RB2, PRLR, TFR2, VHL, PTK2B, RPL7A, IFNA8, IL2RB, BCL10, NFKBIA, AR, PTK2, ETV6, CUL5, STAT3, PPP3CB, IFNA5, NFKB1, RASA1, MET, IRS1, CSF1R, ELOC,
IKZF3, LEPR, IL6, TNFSF10, IFNA4, STAT5B, PTPN11, IFNA14, STAT5A, IFNA6, CSF3R, MAP1S, KRAS, EPOR, GAB1, IL6R, RELA, ELOB, IL2RA, MAPK11, IGF1R, IFNA7, MAPK6, LCK, IFNGR2,
TYK2, TES, CUEDC2, TRAF6, PDPK1, IFNG, IFNAR2, APP, HIVEP1, SH2B3
